GO term: nucleosome binding
Species: Candidozyma auris
Database: Gene Ontology annotations
Description: Binding to a nucleosome, a complex comprised of DNA wound around a multisubunit core and associated proteins, which forms the primary packing unit of DNA into higher order structures.
Identifier: GO:0031491
Parent terms: is a chromatin binding; is a protein-containing complex binding
Aspect: molecular function
Evidence codes: IEA electronic annotation

Genes annotated directly: enables, IEA (4):
B9J08_000704, B9J08_000045, CJI97_002474, CJI97_000051
